Organism: Homo sapiens
Source: miEAA, miRWalk GO mature

microRNAs (6):
- hsa-miR-26b-5p
- hsa-miR-23a-3p
- hsa-miR-335-5p
- hsa-miR-23b-3p
- hsa-miR-34a-5p
- hsa-miR-196b-5p

microRNA set: GO0005326 neurotransmitter transporter activity
